microRNA set: Eutheria
Species: Mus musculus
Database: miEAA, MirGeneDB node family precursor

microRNAs (125):
mmu-mir-450a-2, mmu-mir-744, mmu-mir-320, mmu-mir-494, mmu-mir-574, mmu-mir-543, mmu-mir-412, mmu-mir-185, mmu-mir-380, mmu-mir-329, mmu-mir-328, mmu-mir-505, mmu-mir-376b, mmu-mir-369, mmu-mir-742, mmu-mir-463, mmu-mir-433, mmu-mir-1197, mmu-mir-500, mmu-mir-758, mmu-mir-1264, mmu-mir-760, mmu-mir-1247, mmu-mir-376c, mmu-mir-342,
mmu-mir-470, mmu-mir-670, mmu-mir-541, mmu-mir-547, mmu-mir-871, mmu-mir-881, mmu-mir-421, mmu-mir-452, mmu-mir-201, mmu-mir-1249, mmu-mir-350, mmu-mir-532, mmu-mir-423, mmu-mir-377, mmu-mir-539, mmu-mir-465b-2, mmu-mir-487b, mmu-mir-431, mmu-mir-345, mmu-mir-741, mmu-mir-300, mmu-mir-411, mmu-mir-1193, mmu-mir-3544, mmu-mir-652,
mmu-mir-224, mmu-mir-326, mmu-mir-485, mmu-mir-877, mmu-mir-379, mmu-mir-672, mmu-mir-331, mmu-mir-465b-1, mmu-mir-381, mmu-mir-450a-1, mmu-mir-465a, mmu-mir-448, mmu-mir-471, mmu-mir-127, mmu-mir-151, mmu-mir-883a, mmu-mir-615, mmu-mir-544, mmu-mir-465d, mmu-mir-335, mmu-mir-374b, mmu-mir-378a, mmu-mir-708, mmu-mir-409, mmu-mir-154,
mmu-mir-465c-1, mmu-mir-542, mmu-mir-346, mmu-mir-299a, mmu-mir-509, mmu-mir-592, mmu-mir-501, mmu-mir-296, mmu-mir-149, mmu-mir-488, mmu-mir-362, mmu-mir-504, mmu-mir-136, mmu-mir-598, mmu-mir-361, mmu-mir-935, mmu-mir-676, mmu-mir-337, mmu-mir-883b, mmu-mir-6715, mmu-mir-582, mmu-mir-3085, mmu-mir-450b, mmu-mir-330, mmu-mir-1912,
mmu-mir-382, mmu-mir-880, mmu-mir-324, mmu-mir-486a, mmu-mir-491, mmu-mir-410, mmu-mir-376a, mmu-mir-134, mmu-mir-874, mmu-mir-653, mmu-mir-743b, mmu-mir-3059, mmu-mir-496a, mmu-mir-465c-2, mmu-mir-1298, mmu-mir-188, mmu-mir-105, mmu-mir-384, mmu-mir-493, mmu-mir-28a, mmu-mir-323, mmu-mir-878, mmu-mir-495, mmu-mir-339, mmu-mir-743a
